# yolk syncytial layer (part 2 of 2)

Organism: Danio rerio
Source: Alliance of Genome Resources curated wild-type expression
Aspect: zebrafish anatomy

Peripheral layer of the yolk cell including nuclei and non-yolky cytoplasm.

Genes expressed here, continued:
- usp20: (Pharyngula:Prim-5, RNA in situ); (Segmentation:26+ somites, RNA in situ); 2 more
- mttp: (Gastrula:Shield, RNA in situ); (Segmentation:20-25 somites, RNA in situ); 16 more
- napbb: (Segmentation:20-25 somites, RNA in situ) PMID:30532148
- ctbs: (Pharyngula:Prim-5, RNA in situ); (Segmentation:14-19 somites, RNA in situ); 7 more
- lamp2 (lysosome associated membrane protein 2): (Gastrula:Shield, RNA in situ); (Gastrula:50%-epiboly, RNA in situ); 11 more
- spns1: (Segmentation:20-25 somites, RNA in situ); (Segmentation:26+ somites, RNA in situ); 4 more
- ak3: (Gastrula:75%-epiboly, RNA in situ); (Gastrula:50%-epiboly, RNA in situ); 8 more
- mafbb: (Hatching:Long-pec, RNA in situ); (Segmentation:14-19 somites, RNA in situ); 6 more
- syn2a: (Blastula:High, RNA in situ) PMID:25239370; (Gastrula:Bud, RNA in situ) PMID:25239370; 1 more
- slco1d1: (Segmentation:26+ somites, RNA in situ); (Pharyngula:High-pec, RNA in situ); 6 more
- mcoln1a: (Pharyngula:Prim-5, RNA in situ) PMID:23585356; (Segmentation:14-19 somites, RNA in situ) PMID:23585356; 1 more
- fuca2: (Pharyngula:Prim-5, RNA in situ); (Segmentation:26+ somites, RNA in situ); 9 more
- serpinc1: (Pharyngula:High-pec, RNA in situ); (Pharyngula:Prim-15, RNA in situ); 6 more
- eepd1: (Segmentation:20-25 somites, RNA in situ); (Gastrula:Germ-ring, RNA in situ); 13 more
- amt: (Segmentation:10-13 somites, RNA in situ); (Segmentation:5-9 somites, RNA in situ); 1 more
- slc25a24 (solute carrier family 25 member 24): (Segmentation:20-25 somites, RNA in situ); (Segmentation:14-19 somites, RNA in situ); 5 more
- mat1a: (Segmentation:26+ somites, RNA in situ); (Pharyngula:Prim-25, RNA in situ); 8 more
- ftcd: (Segmentation:20-25 somites, RNA in situ); (Pharyngula:Prim-25, RNA in situ); 3 more
- gamt: (Gastrula:Bud, RNA in situ) PMID:17486546; (Segmentation:20-25 somites, RNA in situ) PMID:17486546; 4 more
- tjp3: (Gastrula:Shield, immunohistochemistry) PMID:31675500; (Gastrula:75%-epiboly, immunohistochemistry) PMID:31675500; 1 more
- gata6: (Segmentation:1-4 somites, RNA in situ); (Segmentation:5-9 somites, RNA in situ); 15 more
- cobll1b: (Gastrula:75%-epiboly, RNA in situ); (Gastrula:Bud, RNA in situ); 11 more
- psap: (Pharyngula:Prim-25, RNA in situ); (Gastrula:90%-epiboly, RNA in situ); 13 more
- osbpl2b: (Segmentation:14-19 somites, RNA in situ); (Segmentation:5-9 somites, RNA in situ); 2 more
- ifi30a: (Gastrula:75%-epiboly, RNA in situ); (Segmentation:20-25 somites, RNA in situ); 11 more
- sall1a: (Gastrula:50%-epiboly, RNA in situ); (Gastrula:90%-epiboly, RNA in situ); 4 more
- suclg1: (Pharyngula:Prim-15, RNA in situ); (Pharyngula:Prim-5, RNA in situ); 4 more
- dpydb: (Segmentation:20-25 somites, RNA in situ); (Pharyngula:Prim-25, RNA in situ); 3 more
- sfxn1: (Pharyngula:Prim-25, RNA in situ); (Pharyngula:Prim-5, RNA in situ); 6 more
- pim2: (Pharyngula:Prim-15, RNA in situ); (Pharyngula:Prim-5, RNA in situ); 4 more
- pck1: (Segmentation:20-25 somites, RNA in situ); (Pharyngula:Prim-25, RNA in situ); 5 more
- zgc:153913: (Segmentation:1-4 somites, RNA in situ); (Segmentation:20-25 somites, RNA in situ); 7 more
- rgra: (Segmentation:10-13 somites, RNA in situ); (Segmentation:1-4 somites, RNA in situ); 2 more
- ctsla: (Segmentation:20-25 somites, RNA in situ); (Segmentation:20-25 somites, RNA in situ) PMID:17027199; 16 more
- mdm2 (MDM2 proto-oncogene): (Gastrula:Germ-ring, RNA in situ); (Hatching:Long-pec, RNA in situ); 15 more
- lpar2b: (Gastrula:50%-epiboly, RNA in situ) PMID:27883058; (Gastrula:Shield, RNA in situ) PMID:27883058
- ypel3: (Pharyngula:Prim-5, RNA in situ); (Segmentation:1-4 somites, RNA in situ); 7 more
- hnf4b: (Segmentation:14-19 somites, RNA in situ); (Gastrula:50%-epiboly, RNA in situ); 13 more
- hspb7: (Segmentation:1-4 somites, RNA in situ) PMID:24140541; (Gastrula:Germ-ring, RNA in situ) PMID:24140541
- hspa5: (Gastrula:90%-epiboly, RNA in situ); (Gastrula:50%-epiboly, RNA in situ); 11 more
- apobb.2: (Hatching:Long-pec, RNA in situ) PMID:25633982; (Segmentation:14-19 somites, RNA in situ) PMID:25633982; 5 more
- zgc:153018: (Segmentation:5-9 somites, RNA in situ); (Gastrula:Bud, RNA in situ); 12 more
- asph: (Segmentation:14-19 somites, RNA in situ); (Segmentation:1-4 somites, RNA in situ); 2 more
- sb:cb1050: (Gastrula:Shield, RNA in situ); (Gastrula:50%-epiboly, RNA in situ); 4 more
- fgg: (Segmentation:14-19 somites, RNA in situ) PMID:22116349; (Segmentation:14-19 somites, RNA in situ); 8 more
- slc26a5: (Segmentation:14-19 somites, RNA in situ); (Pharyngula:Prim-25, RNA in situ); 4 more
- etfa: (Pharyngula:Prim-15, RNA in situ); (Pharyngula:Prim-5, RNA in situ); 4 more
- neo1a: (Gastrula:50%-epiboly, RNA in situ); (Gastrula:90%-epiboly, RNA in situ); 4 more
- evx1: (Segmentation:14-19 somites, RNA in situ)
- cthrc1a: (Gastrula:Bud, RNA in situ) PMID:31077712
- fgfr1a: (Hatching:Long-pec, RNA in situ) PMID:28323996
- slc30a1a: (Pharyngula:Prim-5, RNA in situ) PMID:32199393
- cp: (Larval:Protruding-mouth, RNA in situ) PMID:22292055; (Larval:Protruding-mouth, RNA in situ) PMID:18367159; 10 more
- dnajc3a: (Segmentation:10-13 somites, RNA in situ); (Gastrula:50%-epiboly, RNA in situ); 8 more
- rtn1a: (Segmentation:5-9 somites, RNA in situ); (Segmentation:14-19 somites, RNA in situ); 7 more
- sid4: (Segmentation:5-9 somites, RNA in situ); (Pharyngula:Prim-25, RNA in situ); 8 more
- adh8b: (Pharyngula:High-pec, RNA in situ); (Hatching:Long-pec, RNA in situ); 6 more
- im:7145044: (Segmentation:1-4 somites, RNA in situ); (Segmentation:5-9 somites, RNA in situ); 2 more
- sgpl1 (sphingosine-1-phosphate lyase 1): (Hatching:Long-pec, RNA in situ); (Larval:Day 5, RNA in situ); 1 more
- im:7138185: (Pharyngula:Prim-5, RNA in situ); (Segmentation:20-25 somites, RNA in situ); 4 more
- zgc:110239: (Pharyngula:Prim-25, RNA in situ); (Segmentation:20-25 somites, RNA in situ); 4 more
- hnf4a: (Segmentation:1-4 somites, RNA in situ); (Gastrula:50%-epiboly, RNA in situ); 9 more
- mogat2: (Gastrula:Germ-ring, RNA in situ); (Gastrula:Bud, RNA in situ); 8 more
- smox: (Segmentation:26+ somites, RNA in situ); (Pharyngula:Prim-5, RNA in situ); 1 more
- dnase1l1: (Pharyngula:Prim-15, RNA in situ); (Pharyngula:Prim-25, RNA in situ); 2 more
- creb3l3l: (Segmentation:26+ somites, RNA in situ); (Segmentation:1-4 somites, RNA in situ); 7 more
- sdc2: (Segmentation:14-19 somites, RNA in situ); (Pharyngula:Prim-15, RNA in situ); 2 more
- etv5b: (Pharyngula:Prim-15, RNA in situ); (Pharyngula:Prim-25, RNA in situ)
- coxfa4b: (Segmentation:14-19 somites, RNA in situ) PMID:30532148
- itm2bb: (Segmentation:26+ somites, RNA in situ); (Segmentation:20-25 somites, RNA in situ); 4 more
- has2: (Gastrula:Germ-ring, RNA in situ); (Gastrula:Bud, RNA in situ); 4 more
- lrrc8da: (Pharyngula:Prim-15, RNA in situ); (Pharyngula:Prim-5, RNA in situ); 13 more
- ly97.2: (Segmentation:10-13 somites, RNA in situ) PMID:30149151; (Segmentation:14-19 somites, RNA in situ) PMID:30149151; 2 more
- mid1ip1l (MID1 interacting protein 1, like): (Segmentation:20-25 somites, RNA in situ); (Pharyngula:Prim-5, RNA in situ); 1 more
- cldni: (Segmentation:5-9 somites, RNA in situ); (Segmentation:10-13 somites, RNA in situ); 1 more
- ddx4: (Segmentation:1-4 somites, RNA in situ) PMID:28765643
- tagapa: (Gastrula:75%-epiboly, RNA in situ); (Gastrula:50%-epiboly, RNA in situ); 4 more
- prodh2: (Pharyngula:Prim-15, RNA in situ); (Hatching:Long-pec, RNA in situ); 9 more
- camsap2a: (Gastrula:Shield, RNA in situ) PMID:20423468; (Blastula:30%-epiboly, RNA in situ) PMID:22421047
- ppat: (Segmentation:5-9 somites, RNA in situ); (Gastrula:75%-epiboly, RNA in situ); 14 more
- tsku: (Gastrula:Bud, RNA in situ); (Gastrula:50%-epiboly, RNA in situ); 4 more
- si:ch73-52f24.4: (Pharyngula:Prim-5, RNA in situ); (Segmentation:20-25 somites, RNA in situ); 1 more
- tent5ba: (Segmentation:20-25 somites, RNA in situ); (Pharyngula:Prim-5, RNA in situ); 3 more
- asb8 (ankyrin repeat and SOCS box containing 8): (Segmentation:26+ somites, RNA in situ); (Segmentation:20-25 somites, RNA in situ); 3 more
- acbd7: (Segmentation:14-19 somites, RNA in situ); (Pharyngula:High-pec, RNA in situ); 15 more
- apoa2: (Segmentation:20-25 somites, RNA in situ) PMID:21212265; (Segmentation:20-25 somites, RNA in situ); 13 more
- cst14a.2: (Segmentation:1-4 somites, RNA in situ); (Segmentation:10-13 somites, RNA in situ); 7 more
- ucp2: (Segmentation:20-25 somites, RNA in situ); (Pharyngula:Prim-25, RNA in situ); 3 more
- akt2l: (Pharyngula:Prim-5, RNA in situ); (Segmentation:20-25 somites, RNA in situ); 4 more
- acat2: (Segmentation:20-25 somites, RNA in situ); (Segmentation:26+ somites, RNA in situ); 1 more
- cct5: (Pharyngula:Prim-5, RNA in situ); (Pharyngula:Prim-25, RNA in situ); 2 more
- im:7151201: (Pharyngula:Prim-25, RNA in situ); (Pharyngula:Prim-5, RNA in situ); 3 more
- apobb.1: (Gastrula:90%-epiboly, RNA in situ); (Segmentation:1-4 somites, RNA in situ); 22 more
- dao.1: (Segmentation:1-4 somites, RNA in situ); (Pharyngula:Prim-5, RNA in situ); 7 more
- slc27a2a: (Segmentation:26+ somites, RNA in situ); (Segmentation:1-4 somites, RNA in situ); 7 more
- acsl4a: (Pharyngula:Prim-15, RNA in situ); (Gastrula:90%-epiboly, RNA in situ); 18 more
- fpgs: (Segmentation:10-13 somites, RNA in situ); (Gastrula:Shield, RNA in situ); 8 more
- im:7153380: (Segmentation:14-19 somites, RNA in situ); (Pharyngula:Prim-25, RNA in situ); 4 more
- renbp: (Segmentation:26+ somites, RNA in situ); (Segmentation:20-25 somites, RNA in situ); 4 more
- fgf17: (Gastrula:Bud, RNA in situ); (Gastrula:90%-epiboly, RNA in situ); 7 more
- lpar3: (Gastrula:Shield, RNA in situ) PMID:27883058; (Gastrula:50%-epiboly, RNA in situ) PMID:27883058
- mst1: (Segmentation:20-25 somites, RNA in situ); (Segmentation:1-4 somites, RNA in situ); 13 more
- cd36: (Segmentation:10-13 somites, RNA in situ); (Segmentation:5-9 somites, RNA in situ); 1 more
- proca: (Pharyngula:Prim-25, RNA in situ); (Segmentation:20-25 somites, RNA in situ); 3 more
- impdh2: (Segmentation:26+ somites, RNA in situ); (Pharyngula:Prim-5, RNA in situ); 1 more
- enpp2: (Gastrula:50%-epiboly, RNA in situ) PMID:27883058; (Gastrula:Shield, RNA in situ) PMID:27883058
- sb:cb1091: (Gastrula:Shield, RNA in situ); (Gastrula:50%-epiboly, RNA in situ); 4 more
- insig1: (Segmentation:1-4 somites, RNA in situ); (Segmentation:26+ somites, RNA in situ); 13 more
- apoba: (Larval:Protruding-mouth, RNA in situ) PMID:25633982; (Hatching:Long-pec, RNA in situ) PMID:34236046; 12 more
- clcn7: (Gastrula:Bud, RNA in situ); (Gastrula:75%-epiboly, RNA in situ); 8 more
- mixl1: (Blastula:Dome, RNA in situ) PMID:10545242
- b4galt4: (Segmentation:5-9 somites, RNA in situ); (Segmentation:10-13 somites, RNA in situ); 5 more
- katnal1 (katanin p60 subunit A like 1): (Gastrula:50%-epiboly, RNA in situ); (Segmentation:5-9 somites, RNA in situ); 7 more
- sb:cb663: (Gastrula:Shield, RNA in situ); (Gastrula:75%-epiboly, RNA in situ); 4 more
- slc47a1: (Pharyngula:Prim-25, RNA in situ); (Pharyngula:Prim-15, RNA in situ); 7 more
- vtg3: (Segmentation:5-9 somites, RNA in situ); (Segmentation:1-4 somites, RNA in situ); 1 more
- ambp: (Segmentation:20-25 somites, RNA in situ); (Segmentation:26+ somites, RNA in situ); 3 more
- a2m2e (alpha-2-macroglobulin 2, member e): (Gastrula:Shield, RNA in situ) PMID:19011686; (Gastrula:75%-epiboly, RNA in situ) PMID:28874564; 1 more
- nfkbiaa: (Pharyngula:Prim-5, RNA in situ); (Segmentation:20-25 somites, RNA in situ); 1 more
- hsp90b1: (Segmentation:10-13 somites, RNA in situ); (Segmentation:5-9 somites, RNA in situ); 3 more
- bmp2b: (Gastrula:Bud, RNA in situ); (Gastrula:75%-epiboly, RNA in situ) PMID:10662635; 8 more
- rab5b: (Segmentation:20-25 somites, RNA in situ); (Segmentation:1-4 somites, RNA in situ); 10 more
- cyp11a1.1: (Gastrula:90%-epiboly, RNA in situ); (Segmentation:5-9 somites, RNA in situ); 9 more
- atp6v0ca: (Pharyngula:Prim-25, RNA in situ); (Segmentation:20-25 somites, RNA in situ); 4 more
- kcnk6: (Gastrula:Shield, RNA in situ); (Segmentation:26+ somites, RNA in situ); 11 more
- zgc:174888: (Segmentation:26+ somites, RNA in situ); (Pharyngula:Prim-5, RNA in situ); 13 more
- dhfr: (Segmentation:5-9 somites, RNA in situ) PMID:28350247; (Segmentation:14-19 somites, RNA in situ) PMID:28350247
- adob: (Pharyngula:Prim-25, RNA in situ); (Pharyngula:Prim-5, RNA in situ); 3 more
- serpina1l (serine (or cysteine) proteinase inhibitor, clade A (alpha-1 antiproteinase, antitrypsin), member 1, like): (Pharyngula:Prim-5, RNA in situ); (Pharyngula:Prim-25, RNA in situ); 13 more
- sipa1l1 (signal-induced proliferation-associated 1 like 1): (Gastrula:Germ-ring, RNA in situ); (Gastrula:75%-epiboly, RNA in situ); 4 more
- slc31a1: (Segmentation:20-25 somites, RNA in situ); (Gastrula:Shield, RNA in situ); 11 more
- slc43a2b: (Segmentation:26+ somites, RNA in situ); (Gastrula:75%-epiboly, RNA in situ); 16 more
- selenop2: (Segmentation:5-9 somites, RNA in situ); (Pharyngula:Prim-5, RNA in situ); 7 more
- st3gal2: (Segmentation:5-9 somites, RNA in situ) PMID:25534026
- pla2g12b: (Segmentation:5-9 somites, RNA in situ); (Segmentation:20-25 somites, RNA in situ); 13 more
- f10: (Larval:Day 5, RNA in situ) PMID:28576875; (Pharyngula:Prim-15, RNA in situ); 6 more
- etnppl: (Pharyngula:Prim-5, RNA in situ); (Segmentation:26+ somites, RNA in situ); 6 more
- aldh4a1: (Pharyngula:Prim-5, RNA in situ); (Segmentation:26+ somites, RNA in situ); 3 more
- atp1a1a.1: (Gastrula:90%-epiboly, RNA in situ) PMID:22182522; (Segmentation:26+ somites, RNA in situ); 5 more
- ugt1b1: (Segmentation:10-13 somites, RNA in situ); (Pharyngula:Prim-15, RNA in situ); 7 more
- apoa4b.2: (Pharyngula:Prim-5, RNA in situ); (Pharyngula:Prim-5, RNA in situ) PMID:25633982; 11 more
- chpt1: (Pharyngula:Prim-5, RNA in situ); (Segmentation:26+ somites, RNA in situ); 4 more
- slc3a2a: (Gastrula:Germ-ring, RNA in situ); (Gastrula:75%-epiboly, RNA in situ); 16 more
- atp2b1a: (Gastrula:50%-epiboly, RNA in situ); (Gastrula:75%-epiboly, RNA in situ); 8 more
- ckmt1: (Segmentation:14-19 somites, RNA in situ); (Segmentation:10-13 somites, RNA in situ); 13 more
- klf4: (Gastrula:90%-epiboly, immunohistochemistry) PMID:30933982; (Gastrula:Shield, immunohistochemistry) PMID:30933982; 1 more
- leg1.2: (Pharyngula:Prim-25, RNA in situ); (Pharyngula:Prim-15, RNA in situ); 5 more
- loxl3b: (Segmentation:10-13 somites, RNA in situ); (Segmentation:14-19 somites, RNA in situ); 8 more
- ndr2: (Blastula:30%-epiboly, RNA in situ) PMID:17850782
- ctsba: (Hatching:Long-pec, RNA in situ) PMID:16680726; (Gastrula:75%-epiboly, RNA in situ); 16 more
- umps (uridine monophosphate synthetase): (Pharyngula:Prim-15, RNA in situ); (Pharyngula:Prim-25, RNA in situ); 4 more
- gstp1.2: (Pharyngula:Prim-5, RNA in situ); (Segmentation:26+ somites, RNA in situ); 1 more
- atic: (Segmentation:26+ somites, RNA in situ); (Segmentation:1-4 somites, RNA in situ); 13 more
- angptl6: (Pharyngula:Prim-25, RNA in situ); (Pharyngula:Prim-15, RNA in situ)
- atp6v1b2a: (Segmentation:14-19 somites, RNA in situ)
- vrtn: (Gastrula:50%-epiboly, RNA in situ) PMID:28928283
- grhprb (glyoxylate and hydroxypyruvate reductase b): (Pharyngula:Prim-5, RNA in situ); (Segmentation:20-25 somites, RNA in situ); 5 more
- kl (klotho): (Hatching:Long-pec, RNA in situ) PMID:28323996
- lratb.1: (Segmentation:1-4 somites, RNA in situ); (Segmentation:10-13 somites, RNA in situ); 1 more
- sb:cb322: (Segmentation:26+ somites, RNA in situ); (Segmentation:1-4 somites, RNA in situ); 7 more
- hkdc1 (hexokinase domain containing 1): (Gastrula:Bud, RNA in situ); (Segmentation:14-19 somites, RNA in situ); 8 more
- f2: (Pharyngula:High-pec, RNA in situ); (Pharyngula:Prim-15, RNA in situ); 2 more
- adora2b: (Pharyngula:Prim-5, RNA in situ) PMID:19070682; (Segmentation:1-4 somites, RNA in situ) PMID:19070682; 2 more
- mia2: (Gastrula:Germ-ring, RNA in situ); (Segmentation:1-4 somites, RNA in situ); 8 more
- naprt (nicotinate phosphoribosyltransferase): (Segmentation:26+ somites, RNA in situ); (Pharyngula:High-pec, RNA in situ); 6 more
- atp1b2b (ATPase Na+/K+ transporting subunit beta 2b): (Segmentation:20-25 somites, RNA in situ); (Pharyngula:Prim-5, RNA in situ); 1 more
- rbp2a: (Pharyngula:High-pec, RNA in situ); (Larval:Day 5, RNA in situ); 1 more
- itih3b.2: (Gastrula:75%-epiboly, RNA in situ); (Segmentation:20-25 somites, RNA in situ); 16 more
- tcirg1b: (Gastrula:90%-epiboly, RNA in situ); (Pharyngula:Prim-15, RNA in situ); 13 more
- iqgap2 (IQ motif containing GTPase activating protein 2): (Gastrula:Shield, RNA in situ) PMID:26286209; (Segmentation:1-4 somites, RNA in situ) PMID:26286209; 1 more
- sb:cb234: (Segmentation:26+ somites, RNA in situ); (Pharyngula:Prim-15, RNA in situ); 7 more
- apoea: (Pharyngula:High-pec, RNA in situ); (Larval:Day 5, RNA in situ) PMID:25633982; 12 more
- ptgdsa: (Segmentation:5-9 somites, RNA in situ); (Gastrula:Germ-ring, RNA in situ); 11 more
- csad (cysteine sulfinic acid decarboxylase): (Segmentation:26+ somites, RNA in situ); (Pharyngula:High-pec, RNA in situ); 18 more
- apoa1a: (Pharyngula:High-pec, RNA in situ); (Segmentation:26+ somites, RNA in situ); 28 more
- ldhba: (Segmentation:14-19 somites, RNA in situ); (Pharyngula:Prim-15, RNA in situ); 4 more
- mthfd1b: (Pharyngula:Prim-15, RNA in situ); (Segmentation:1-4 somites, RNA in situ); 8 more
- rdh10b: (Segmentation:14-19 somites, RNA in situ); (Segmentation:5-9 somites, RNA in situ); 2 more
- sb:cb1042: (Segmentation:14-19 somites, RNA in situ); (Segmentation:1-4 somites, RNA in situ); 5 more
- dmxl2: (Gastrula:50%-epiboly, RNA in situ); (Gastrula:75%-epiboly, RNA in situ); 11 more
- lpar2a: (Gastrula:50%-epiboly, RNA in situ) PMID:27883058; (Gastrula:Shield, RNA in situ) PMID:27883058
- slc6a19b: (Gastrula:90%-epiboly, RNA in situ); (Gastrula:Bud, RNA in situ); 13 more
- hmgcs1: (Segmentation:14-19 somites, RNA in situ); (Gastrula:Shield, RNA in situ); 8 more
- stk38l: (Pharyngula:Prim-25, RNA in situ); (Pharyngula:Prim-15, RNA in situ); 3 more
- sidt2: (Pharyngula:Prim-5, RNA in situ); (Segmentation:5-9 somites, RNA in situ); 13 more
- apoa4b.1: (Gastrula:Germ-ring, RNA in situ); (Pharyngula:Prim-5, RNA in situ) PMID:25633982; 20 more
- mtr: (Segmentation:20-25 somites, RNA in situ); (Segmentation:26+ somites, RNA in situ); 3 more
- pdcd11: (Segmentation:5-9 somites, RNA in situ) PMID:32709934; (Segmentation:26+ somites, immunohistochemistry) PMID:32709934; 2 more
- aldh2.2: (Pharyngula:Prim-15, RNA in situ); (Pharyngula:Prim-25, RNA in situ)
- zgc:56585: (Segmentation:1-4 somites, RNA in situ); (Gastrula:50%-epiboly, RNA in situ); 8 more
- slc15a4: (Gastrula:Bud, RNA in situ); (Pharyngula:Prim-5, RNA in situ); 13 more
- echs1: (Gastrula:50%-epiboly, RNA in situ); (Segmentation:10-13 somites, RNA in situ); 8 more
- ssr1: (Segmentation:1-4 somites, RNA in situ); (Segmentation:5-9 somites, RNA in situ); 1 more
- gbx1: (Blastula:30%-epiboly, RNA in situ)
- pik3ip1: (Gastrula:90%-epiboly, RNA in situ); (Gastrula:Germ-ring, RNA in situ); 4 more
- crabp1b: (Pharyngula:Prim-5, RNA in situ) PMID:16008556
- ly97.3: (Segmentation:20-25 somites, RNA in situ) PMID:30149151; (Segmentation:10-13 somites, RNA in situ) PMID:30149151; 1 more
- fcho2: (Gastrula:Shield, RNA in situ); (Pharyngula:Prim-25, RNA in situ); 13 more
- pepd: (Pharyngula:Prim-5, RNA in situ); (Pharyngula:Prim-25, RNA in situ); 4 more
- lhfpl2b: (Segmentation:26+ somites, RNA in situ); (Segmentation:20-25 somites, RNA in situ); 1 more
- aldob: (Segmentation:10-13 somites, RNA in situ); (Segmentation:5-9 somites, RNA in situ); 16 more
- cd82a: (Gastrula:Shield, RNA in situ)
- gadd45bb: (Segmentation:1-4 somites, RNA in situ); (Segmentation:5-9 somites, RNA in situ); 9 more
- rrbp1b: (Pharyngula:Prim-15, RNA in situ); (Pharyngula:Prim-25, RNA in situ); 13 more
- pabpc1b: (Hatching:Long-pec, RNA in situ); (Pharyngula:High-pec, RNA in situ); 3 more
- gstt1a: (Pharyngula:Prim-25, RNA in situ); (Segmentation:26+ somites, RNA in situ); 3 more
- qsox1: (Segmentation:5-9 somites, RNA in situ); (Pharyngula:Prim-15, RNA in situ); 7 more
- fetub: (Segmentation:10-13 somites, RNA in situ); (Segmentation:20-25 somites, RNA in situ); 13 more
- rundc3b: (Segmentation:26+ somites, RNA in situ); (Pharyngula:Prim-15, RNA in situ); 15 more
- gpd1b: (Pharyngula:Prim-15, RNA in situ); (Pharyngula:Prim-5, RNA in situ); 4 more
- cad: (Segmentation:14-19 somites, RNA in situ); (Segmentation:20-25 somites, RNA in situ); 2 more
- crlf3: (Segmentation:1-4 somites, RNA in situ); (Segmentation:10-13 somites, RNA in situ); 1 more
- pawr: (Pharyngula:Prim-25, RNA in situ); (Segmentation:20-25 somites, RNA in situ); 8 more
- zgc:114041: (Gastrula:90%-epiboly, RNA in situ); (Gastrula:Bud, RNA in situ); 4 more
- im:7150401: (Gastrula:75%-epiboly, RNA in situ); (Gastrula:Bud, RNA in situ); 4 more
- mfsd1l: (Pharyngula:Prim-15, RNA in situ); (Segmentation:26+ somites, RNA in situ); 13 more
- foxa3: (Blastula:30%-epiboly, RNA in situ) PMID:16364286; (Gastrula:90%-epiboly, RNA in situ) PMID:10545242; 4 more
- hspb8: (Segmentation:10-13 somites, RNA in situ) PMID:18161059
- slc3a2b: (Gastrula:90%-epiboly, RNA in situ) PMID:22331904; (Gastrula:90%-epiboly, RNA in situ); 13 more
- camk1gb: (Segmentation:14-19 somites, RNA in situ)
- sb:cb1078: (Pharyngula:Prim-15, RNA in situ); (Segmentation:14-19 somites, RNA in situ); 7 more
- slc17a5: (Segmentation:14-19 somites, RNA in situ)
- nt5c3a: (Pharyngula:Prim-5, RNA in situ); (Segmentation:26+ somites, RNA in situ); 3 more
- dnase1l4.1 (deoxyribonuclease 1 like 4, tandem duplicate 1): (Segmentation:1-4 somites, RNA in situ); (Segmentation:10-13 somites, RNA in situ); 7 more
- eomesa: (Blastula:Dome, immunohistochemistry) PMID:22142964; (Blastula:Sphere, immunohistochemistry) PMID:22142964
- slc30a10: (Larval:Day 5, RNA in situ) PMID:28692648; (Larval:Day 4, RNA in situ) PMID:28692648
- sox32: (Blastula:30%-epiboly, RNA in situ) PMID:19797250; (Blastula:30%-epiboly, RNA in situ) PMID:18787069; 18 more
- atp6v1h: (Pharyngula:Prim-25, RNA in situ); (Segmentation:26+ somites, RNA in situ); 4 more
- pcyox1: (Gastrula:Germ-ring, RNA in situ); (Gastrula:75%-epiboly, RNA in situ); 4 more
- cypa: (Segmentation:20-25 somites, RNA in situ); (Pharyngula:Prim-25, RNA in situ); 13 more
- fgf3: (Gastrula:50%-epiboly, RNA in situ) PMID:29275993
- trdn: (Pharyngula:Prim-15, RNA in situ); (Hatching:Long-pec, RNA in situ); 9 more
- cdo1: (Pharyngula:Prim-15, RNA in situ); (Pharyngula:Prim-5, RNA in situ); 7 more
- acot17: (Pharyngula:Prim-15, RNA in situ); (Pharyngula:High-pec, RNA in situ); 6 more
- cndp1: (Pharyngula:Prim-5, RNA in situ); (Segmentation:14-19 somites, RNA in situ); 4 more
- paics: (Pharyngula:Prim-5, RNA in situ); (Gastrula:Germ-ring, RNA in situ); 13 more
- lrfn2a: (Segmentation:14-19 somites, RNA in situ)
- gnav1: (Pharyngula:Prim-5, RNA in situ) PMID:38727814; (Hatching:Long-pec, RNA in situ) PMID:38727814; 1 more
- oxct1b: (Segmentation:14-19 somites, RNA in situ); (Hatching:Long-pec, RNA in situ); 6 more
- slc17a9b: (Segmentation:5-9 somites, RNA in situ); (Segmentation:10-13 somites, RNA in situ); 1 more
- rrp12: (Segmentation:1-4 somites, RNA in situ); (Gastrula:Germ-ring, RNA in situ); 13 more
- tmed1a: (Segmentation:26+ somites, RNA in situ); (Segmentation:10-13 somites, RNA in situ); 9 more
- snai1a: (Gastrula:Shield, RNA in situ) PMID:17965052
- rgrb: (Pharyngula:Prim-25, RNA in situ); (Segmentation:20-25 somites, RNA in situ); 3 more
- csnk1db: (Gastrula:50%-epiboly, RNA in situ); (Gastrula:Germ-ring, RNA in situ); 4 more
- ctsz: (Segmentation:20-25 somites, RNA in situ); (Larval:Day 5, RNA in situ); 5 more
- hspd1: (Segmentation:1-4 somites, RNA in situ); (Segmentation:5-9 somites, RNA in situ); 1 more
- igfbp2a: (Pharyngula:Prim-5, RNA in situ); (Pharyngula:Prim-15, RNA in situ); 3 more
- cebpb (CCAAT enhancer binding protein beta): (Segmentation:5-9 somites, RNA in situ); (Segmentation:1-4 somites, RNA in situ); 8 more
- gtsf1: (Segmentation:26+ somites, RNA in situ); (Segmentation:20-25 somites, RNA in situ); 1 more
- zgc:86738: (Segmentation:10-13 somites, RNA in situ); (Segmentation:14-19 somites, RNA in situ); 13 more
- f7 (coagulation factor VII): (Segmentation:20-25 somites, RNA in situ); (Pharyngula:High-pec, RNA in situ); 5 more
- micall2a (mical-like 2a): (Gastrula:90%-epiboly, RNA in situ); (Gastrula:Germ-ring, RNA in situ); 7 more
- bmp7a: (Gastrula:Shield, RNA in situ) PMID:10662635; (Gastrula:75%-epiboly, RNA in situ) PMID:10662635
- slc11a2: (Segmentation:14-19 somites, RNA in situ); (Segmentation:10-13 somites, RNA in situ); 2 more
- nt5dc2: (Pharyngula:Prim-5, RNA in situ); (Segmentation:20-25 somites, RNA in situ); 6 more
- aplnra: (Gastrula:90%-epiboly, RNA in situ) PMID:17085078; (Gastrula:Bud, RNA in situ) PMID:17085078; 3 more
- emc3: (Segmentation:26+ somites, RNA in situ); (Pharyngula:Prim-5, RNA in situ); 1 more
- galca: (Pharyngula:Prim-25, RNA in situ); (Pharyngula:Prim-15, RNA in situ); 3 more
- mir202: (Segmentation:1-4 somites, RNA in situ) PMID:28765643
- hhex: (Gastrula:Germ-ring, RNA in situ) PMID:16775002; (Gastrula:50%-epiboly, RNA in situ) PMID:16775002; 3 more
- prps1b (phosphoribosyl pyrophosphate synthetase 1B): (Pharyngula:Prim-25, RNA in situ) PMID:27425195
- hsd3b7 (hydroxy-delta-5-steroid dehydrogenase, 3 beta- and steroid delta-isomerase): (Segmentation:26+ somites, RNA in situ); (Pharyngula:Prim-25, RNA in situ); 3 more
- fabp1b.1 (fatty acid binding protein 1b, tandem duplicate 1): (Segmentation:14-19 somites, RNA in situ) PMID:16857010; (Pharyngula:Prim-25, RNA in situ) PMID:16857010; 2 more
- xirp1: (Segmentation:14-19 somites, RNA in situ); (Segmentation:1-4 somites, RNA in situ); 2 more
- krt18b: (Segmentation:20-25 somites, RNA in situ); (Segmentation:26+ somites, RNA in situ); 3 more
- mapk7: (Segmentation:5-9 somites, RNA in situ) PMID:37256363
- foxh1: (Blastula:Sphere, RNA in situ) PMID:17850782
- bhmt: (Segmentation:5-9 somites, RNA in situ) PMID:21952238; (Pharyngula:Prim-5, immunohistochemistry) PMID:21952238
- ved: (Gastrula:Shield, RNA in situ) PMID:15708563
- elovl6: (Segmentation:20-25 somites, RNA in situ); (Pharyngula:Prim-15, RNA in situ); 6 more
- atp1b3a (ATPase Na+/K+ transporting subunit beta 3a): (Pharyngula:Prim-5, RNA in situ); (Gastrula:50%-epiboly, RNA in situ); 12 more
- hmox1a: (Segmentation:26+ somites, RNA in situ); (Pharyngula:Prim-25, RNA in situ); 4 more
- fstl1b: (Gastrula:Shield, RNA in situ) PMID:16890217
- atp6v1d: (Segmentation:14-19 somites, RNA in situ); (Pharyngula:Prim-5, RNA in situ); 2 more
- im:5816765 (im:5816765): (Gastrula:Germ-ring, RNA in situ); (Gastrula:90%-epiboly, RNA in situ); 13 more
- foxd5: (Gastrula:75%-epiboly, RNA in situ) PMID:19818746
- bcl2l1: (Pharyngula:Prim-5, RNA in situ); (Segmentation:1-4 somites, RNA in situ); 7 more
- nup88: (Pharyngula:Prim-5, RNA in situ)
- cfdp1: (Blastula:High, immunohistochemistry) PMID:29107067
- dao.3: (Pharyngula:Prim-15, RNA in situ); (Segmentation:26+ somites, RNA in situ); 7 more
- qki2 (QKI, KH domain containing, RNA binding 2): (Segmentation:20-25 somites, RNA in situ); (Segmentation:26+ somites, RNA in situ); 1 more
- mvp: (Gastrula:Shield, RNA in situ); (Segmentation:14-19 somites, RNA in situ); 8 more
- sb:cb311: (Pharyngula:Prim-15, RNA in situ); (Pharyngula:Prim-5, RNA in situ); 3 more
- bmp4: (Pharyngula:High-pec, RNA in situ) PMID:17073935
- slc35f6 (solute carrier family 35 member F6): (Gastrula:Shield, RNA in situ); (Segmentation:5-9 somites, RNA in situ); 13 more
- spns2: (Gastrula:Shield, RNA in situ) PMID:19062281; (Gastrula:Shield, RNA in situ) PMID:19074308; 4 more
- cyb5r3: (Segmentation:26+ somites, RNA in situ); (Pharyngula:Prim-5, RNA in situ); 1 more
- g6pc1a.1: (Segmentation:20-25 somites, RNA in situ); (Pharyngula:Prim-15, RNA in situ); 5 more
- nucb2b: (Segmentation:14-19 somites, RNA in situ)
- tlcd4b: (Segmentation:1-4 somites, RNA in situ); (Gastrula:Germ-ring, RNA in situ); 8 more
- gadd45ba: (Gastrula:50%-epiboly, RNA in situ); (Segmentation:10-13 somites, RNA in situ); 7 more
- dnajb9b: (Segmentation:1-4 somites, RNA in situ); (Segmentation:26+ somites, RNA in situ); 5 more
- mpp1: (Segmentation:1-4 somites, RNA in situ); (Gastrula:Shield, RNA in situ); 11 more
- ivns1abpa: (Gastrula:75%-epiboly, RNA in situ); (Pharyngula:Prim-5, RNA in situ); 13 more
- rnpep: (Segmentation:10-13 somites, RNA in situ); (Segmentation:5-9 somites, RNA in situ); 2 more
- mxtx2 (mix-type homeobox gene 2): (Gastrula:50%-epiboly, RNA in situ) PMID:29180568; (Blastula:Sphere, RNA in situ) PMID:26160902; 8 more
- sh3yl1: (Gastrula:Germ-ring, RNA in situ); (Gastrula:90%-epiboly, RNA in situ); 4 more
- arl5c: (Segmentation:26+ somites, RNA in situ); (Pharyngula:Prim-5, RNA in situ); 4 more

Further genes annotated to more specific terms (10):
ccl33.3, cd248b, chrd, dusp6, gata3, hnf1ba, nkd1, trim46a, wnt11f2, znf503

Identifier: ZFA:0000088
Synonyms: periblast; YSL
Parent terms: is a anatomical entity; is a embryonic structure
Child terms with annotated genes: external yolk syncytial layer (12); internal yolk syncytial layer (9); organizer inducing center (5)
